Organism: Homo sapiens
Source: GTRD 20.06 (part 6 of 6)
Method: at least one ChIP-seq meta-cluster of the factor in the promoter, -1000 to +100 bp from the transcription start site

Bound genes, continued:
ENSG00000279256 ENSG00000215512 AFDN ERGIC2 NT5DC1 FUBP1 ENSG00000263963 KIF18B NCAPG ENSG00000239736 MIR302D MYO18B RPL6 ENSG00000243307 LINC01414 SERPINA13P TATDN3 RBBP4P3 ENSG00000271919 NOL8P1 INTS8 NOSTRIN ZNF695 UBR3 NYAP1
NPAS4 SRPRB CDC37 TXNL4B PGAM4P2 CD81 NID2 FAM174B ENSG00000224861 ENSG00000251135 ZNF740 RPS3AP12 SPCS2 AC004908.3 CCR3 FADS3 GTF2F2 LINC01095 ATP5MGL STX4 AC013644.1 AARS1 AL365184.1 ENSG00000238143 SLC22A1
ENSG00000267145 AP003501.1 RNU6-225P ENSG00000276332 ENSG00000249460 ENSG00000254884 NUP62 LPAR6 AC022893.2 IGHV1OR21-1 LINC02432 IRF6 SNORA50A TJP3 KCNIP4 ITFG2 SNORA38 EFS AC244517.11 CCDC112 DMRT2 ENSG00000250602 LOC124902108 RPL21P9 ENSG00000259934
PTPN18 GJB7 RPL22L1 LOC105377672 ENSG00000188314 MYOM2 ZNF317 ENSG00000259372 LINC01736 CLBA1 EDEM3 SLC4A10 ENSG00000267400 EPSTI1 POTEG MAP3K9 MRPS28 AC024909.1 AC006148.1 RSPO3 KCNJ14 HSD52 FAF1-AS1 CLDN23 MIR624
ENSG00000255128 MTCO3P21 ZCCHC4 CAMK2G AJ239322.1 AL049612.1 AC133865.1 TMEM134 SUSD4 DYNC1LI1 MYO5B USP11 ENSG00000251276 BLM MRGPRX1 ENSG00000243664 AL034548.1 CAB39 ENSG00000279702 ATAD2 LOC124906148 AP006547.1 NR1H3 CSTA ENSG00000280305
SLC60A2P1 ZBBX RBM44 ZNF687-AS1 DLL4 HMGB3P6 TM4SF5 RB1-DT LOC124900333 ADAM32 AL589765.6 ENSG00000270870 AC095057.2 ENPP3 ENSG00000234515 AL138731.1 CCL23 ENSG00000235411 AFAP1L2 IL17REL CLASP1 RN7SL865P ENSG00000228407 PLA2G7 RNY4P30
MSANTD1 CNTN2 ENSG00000227616 ENSG00000259608 ENSG00000254198 ENSG00000254441 SH3GLB2 MICU2 LINC02763 AP3S1P1 MTND4LP13 AC064834.1 ENSG00000250929 FAM8A1 PTPN13 ENSG00000228613 ENSG00000271793 OR6C75 ATF6B AL122023.1 ENSG00000220986 CATSPER1 CSDE1 REG1A USP48
ENSG00000227814 SEC11A ENSG00000259529 ANKS1B TIMM21 PTPN12 SOX6 DUSP12 CACNA1G-AS1 AC110800.1 IGHJ3P NLK ENSG00000279982 LINC02724 SBF1P1 EEFSEC ENSG00000232229 ENSG00000214584 LOC100129847 RAVER1 WIZ AC108156.1 LINC02674 LOC100421787 CFAP69
MIR3612 LINC03066 ENSG00000230756 AL359962.1 GLIPR1L1 PRAMEF20 ENSG00000230530 ARL6IP6 RNU6-475P PPP1R7 LINC01104 TMEM14B-DT MIR4692 AC108125.1 ENSG00000215057 AIDAP2 FAM199X SIDT1 COL12A1 RAD23A ENSG00000254687 NOVA1-DT EPB41L1 AC110597.3 GABARAPL3
LINC01210 AL589642.2 AC015849.4 RNF14P4 RBL2 VPS35 GREM1-AS1 RAB8A PHKB THEMIS FLJ46284 LUM ZFYVE26 PAMR1 ZNF670 AC114808.2 CARD14 FAM149B1P1 ENSG00000260375 LINC02671 LOC124905169 ENSG00000257062 AC063947.1 ENSG00000260490 TRIM54
ENSG00000226098 REXO1 MBL1P PIK3CDP1 SGCB ENSG00000259459 ENSG00000260687 CYSTM1 ENSG00000254798 RUSC1-AS1 ENSG00000227358 AC090365.1 SLC40A1 ARL2BPP10 RN7SKP15 HIBCH ENSG00000254309 CRAMP1 GFAP AL358393.1 AL157371.1 IGLV4-60 ENSG00000260576 CDH8 ENSG00000268116
MIR498 TMEM64 LINC02304 MYBPC1 DERL2 SESTD1 RNU4-61P ENSG00000243193 EGF AP1G1 MACF1 RNU5B-4P HEBP2P1 TRPC6 MTDHP1 FCHSD1 RNU6-818P NDST2 ENSG00000270610 ENSG00000234871 LOC100419932 LINC01833 FOXN1 AC124798.1 ENSG00000232989
AVPR1A FYB1 ENSG00000248554 TRAPPC11 FLJ12825 ENSG00000231675 AC091588.2 NFE2L2 ENSG00000215311 GPR141BP ATP7B MT-TL2 MMS22L POM121L9P MARCHF6 ENSG00000260186 SORCS1 HTD2 ENSG00000213332 RPL7P53 TCERG1L RNU6-221P PNPT1 ARHGAP20 ENSG00000213962
ENSG00000276828 TNKS ENSG00000227173 ENSG00000219926 TCP1 MTND2P5 DGCR2 MIR8055 ENSG00000268823 RORA ATF7IP2 AC016831.1 KRT18P52 ENSG00000241022 AP000424.2 LINC02125 BCL2L15 UBQLNL CDH5 TXNL1P1 ENSG00000178146 SYNRG VN1R32P POFUT3 DMBT1
ENSG00000257252 RUVBL1 ENSG00000271664 ENSG00000231931 RPL13AP6 RPL31P36 CCDC186 CD2BP2 AC006003.1 RNU6-285P ENSG00000255155 BIRC3 MIR431 ENSG00000255892 WBP2NL RALGAPB METTL25 ENSG00000267203 TRIM2 CCDC138 TLN2 PAPOLA ENSG00000236018 THRB LOC124904756
THUMPD3-AS1 CDKN2C CCDC171 MIR361 NR4A1AS AL034347.1 P2RY11 AKAP6 TMEM132D-AS1 ENSG00000278650 C10orf55 WDR24 MGAM ENSG00000278830 ENSG00000232080 R3HDM1 CCNH AC092535.4 TUBGCP3 SMIM15 CLUHP5 NAB1P1 KIF5B ANXA2R DDIAS
RNU6-1111P RIT1 FAM241B ENSG00000267048 R3HDM4 LINC01558 SLC46A1 BAG6 RNU6-1147P FRG2GP CKLF-CMTM1 ZNF641 AC078842.1 PENK-AS1 RNU6-862P PPIP5K2 CNNM3 CST13P ENSG00000230478 GAB2 RN7SL567P SAFB2 ENSG00000225455 ENSG00000227014 PLAUR
ENSG00000257296 AC103409.1 AC117944.1 LINC00640 MAML2 IPCEF1 IAH1 UBTFL7 COL19A1 ENSG00000248337 SEMA4D PEAR1 ENSG00000237398 LOC124906142 TDP1 BPHL MROH9 ORC2 TRAPPC8 COX5BP2 AFG1L RNU6-1143P LINC02545 MIR3651 MAGEB1
TNIP2 OSBP2 GAS2L3 MIR874 RNU7-13P QKI PTCD3 THOC3 MIR3928 UTP20 ARFGAP2 ICE2P2 ENSG00000228901 PSMD13 TDRD1 RPS9P4 AL139161.1 CPSF7 CEP128 RBM4 SLC38A7 ITGA10 C14orf39 INSR ZNF821
CEACAM19 REG1B RNA5SP241 GOLM2 CACNA1I FANCB INTS1 SYCP2 ENSG00000236015 RN7SL322P LINC01999 IGKV6D-41 ENSG00000243643 ENSG00000231409 IGHVII-30-1 POLB CHRNA5 FAAP100 PLEKHM1 AC022733.2 RPL7AP54 MCOLN2 ENSG00000218027 ENSG00000229211 UBQLN2
LGR6 PDGFC LINC01538 ACVR1C ENSG00000277732 ENSG00000272815 HLTF GIGYF2 RN7SKP207 LOC101927661 PDK1P1 ZNF318 PPP1R8P1 TNN ADAD1 GNL2 RNA5SP528 ENSG00000259493 VN1R11P LINC02612 TPR KANK4 RELN ESX1 ZNF321P
ENSG00000200867 SNORA36B ENSG00000004866 PPFIA3 RPL13AP14 ENSG00000258863 STAB1 AC005332.6 ENSG00000235095 GPER1 LOC100418885 PAH TRAPPC13 MB KCNQ1DN MIR5688 ASAP1 LRIG3 AL138963.4 CFTR-AS1 PTPRT-AS1 REP15 NRBP1 CR382287.2 GATB
TBC1D9-AS1 BIVM-ERCC5 OSCAR MT-TQ RNF115 ENSG00000260909 GDI2 CRYAB LOC124900229 GHR ENSG00000237716 CRABP2 ENSG00000258692 ENSG00000256906 ENSG00000214900 PRELID3BP5 EFCAB10-AS1 LOC100506551 MMP2 ST8SIA3 LOC100132659 EEF1A1P40 IFITM5 ENSG00000234502 GANC
COL5A2 THBS4 ENSG00000279778 AC016556.1 ENSG00000224881 GJE1 TUT7 BPIFB4 ELOCP24 RPL21P51 ZNF300P1 LIG1 THSD7A ENSG00000220937 SSX2IP MYO1B LINC00601 ENSG00000233480 RUNX3 ENSG00000204685 ENSG00000259023 LOC101060000 SNORD114-24 AC068672.3 AKAP12
GYG2P2 LINC01479 ENSG00000233691 FYB2 SETP6 ENSG00000185074 AC018692.1 JKAMP RN7SL173P NTRK1 ENSG00000223878 ENSG00000262402 ENSG00000225900 ADD3 ENSG00000253294 FOXF2-DT PTGES RPS16P8 LINC01877 UBE2L6 MBD6 ENSG00000228076 AL391863.2 COG7 EFR3A
TMTC2 ENSG00000187472 ENSG00000244119 GPR156 ENSG00000250105 ENSG00000231613 TMEM129 ENSG00000278004 RN7SL72P NMT2 ENSG00000257576 CSPG4P13 NIBAN2 TRAPPC9 ENSG00000279469 RPL26P3 SNX8 LINC01508 CINP SERPIND1 LOC100422497 ENSG00000249819 ZNF81 AL118556.1 ENSG00000242925
MTND4LP17 ZNF17 HGD ENSG00000234425 ENSG00000236164 TBC1D31 LCE1A ENSG00000221571 TLE7 APLF ENSG00000270394 HECTD4 RPL7P16 RPL15P3 MTF2 ENSG00000237821 GRXCR1 ENSG00000237552 FUS GARIN2 ENSG00000218418 LPIN3 POLE MUCL3 AC003973.1
MBOAT2 EIF4H MIR6129 HAL AC022188.1 MXD1 ENSG00000281167 RNU6-95P MEGF10 UCHL1 ENSG00000237428 LINC00520 LINC01291 AMT RNMT MIR7974 RPL7A ADAMTS10 SUPT16HP1 ENSG00000259093 ENSG00000271309 AC130650.1 ENSG00000240246 LINC02648 IL4I1
SERPINA5 EXT2 NDUFA5 AC000035.1 IGLV1-36 MIR4507 AC013468.1 FOXQ1 SFSWAP ENSG00000269373 VPS33B GALNTL6 ZFPM2 SHROOM3 PHACTR3-AS1 WDR45 AL359764.1 ENSG00000233040 PATJ CRYZL2P-SEC16B ENSG00000218980 ITLN1 WTIP AC034238.2 MIR4277
OSBPL10-AS1 ENSG00000256847 TESMIN LOC105375610 AGGF1P7 LEP IPO7 HSPE1P22 AC092067.1 ENSG00000279856 AC018521.2 LNX1 ENSG00000235491 ENSG00000245526 EIF4BP5 STRN3 VXN ENSG00000215802 NUDCD1 ENSG00000254283 AP001442.1 ENSG00000229989 OR10K1 UBL7 ENSG00000281889
RPS6 ENSG00000276586 IRGM MAPK9 LOC100288073 RN7SL670P PDIA5 MYH7B ENSG00000218574 GALNT5 BRD9 IGHD3-16 ENSG00000250966 RGS3 AC099313.1 DYNC2I1 ENSG00000242326 ENSG00000280082 SLC4A9 ENSG00000249149 SCAT1 CLUH PRB3 DEPDC4 CYTH2
EPB41L3 LOC124900463 CATSPERE ENSG00000159712 RNA5SP60 MON2 RN7SL252P RPLP2P4 HELZ ZBTB45 LRRIQ3 WASHC4 LDLRAP1 TTN DUX4L28 ALPK1 MEOX1 TNFSF8 PHC3 DRC11 FLG-AS1 GTF3C2 ORC3 ZNF432 ANHX
NRSN2-AS1 ENSG00000274827 RPS2P17 RNU7-21P LRRK1 TSNAX-DISC1 ENSG00000254929 ENSG00000176510 CD63 DENND4B TIMP1 SLC12A5 P4HA2 AF131215.4 ESF1 KIAA1328P1 C11orf98P1 TMEM39B P2RX4 ENSG00000225155 PPP2R5D MSMP OR14I1 ENSG00000280387 SMG1
ENSG00000241069 ENSG00000231565 ENSG00000240813 SLC4A2 TTLL3 ENSG00000259929 WNT5B ENSG00000229115 LOC124903372 ENSG00000257405 IRF2BP2 LINC02112 CCDC88A BRD2 SIRPG KDM2A ZNF532 FLACC1 SLFN12L MIR432 CLOCK KDM4A SPTA1 GSTK1 AC079203.2
ENSG00000255265 FOXP1-AS1 FRG1-DT CDYL2 ENSG00000236972 ARAP2 ENSG00000255144 ENSG00000271547 AP001496.2 ENSG00000280158 DUSP8 SKA2 SH3RF2 ARHGEF12 TM4SF18-AS1 B3GLCT SLC16A14P1 MYBL1 RNU6-311P ZNF839 RPL7AP4 LOC124903101 ENSG00000253120 KYAT3 SNRPE
BTN2A3P ENSG00000152926 PHGDH RTP2 GPR15LG TMEFF1 ENSG00000224365 CHN1 SOCS5P1 R3HCC1L ENSG00000258090 SUN2 TMEM154 CARS2 ENSG00000237352 ENSG00000267990 OR6C74 ENSG00000236440 AL162400.2 MGAM2 HBG2 RNY3P10 RN7SKP21 C6orf58 AC015813.1
PTGFRN AC091153.2 URGCP CHST12 EPS15 AKAP8P1 ENSG00000232909 APOLTP ALDH1A3 CDC37L1-DT ENSG00000283130 ENSG00000259755 ENSG00000251477 ENSG00000224640 RNY1P9 MT-TM NSF ENSG00000259863 LOC105372424 CHEK2P2 LINC01671 SPESP1 MIR127 KRT18P26 SPON2
RCOR3 SCN3A TBX15 MIR8070 GJD3 ENSG00000223880 CHD7 ENSG00000276426 ENSG00000230840 ENSG00000228318 TMEM91 ENSG00000241162 ENSG00000198526 LINC03025 PTPRO TCF4 RPL7P12 ENSG00000249096 ADGRF5 CNTN5 KILH ANGEL2 LINC00927 GLYCTK POPDC1
RNU6-448P MACROH2A1 AL513324.1 NLRP4 RN7SKP218 ENSG00000228380 CTAGE7P TAS2R60 ITGA3 NUPR1 LRP12 ENSG00000232654 ENSG00000244358 TM4SF20 GRID2 YME1L1P2 OR2L13 LINC02411 ENSG00000259532 RPL24P8 OOEP RN7SKP9 ENSG00000260769 PSMA7 FMN2
SV2C LPP ENSG00000259275 ENSG00000250350 RASGEF1C CIRBP NRSN1 AL022322.1 PHC2 ENSG00000250731 SH3TC2-DT TPTEP1 AC023403.1 TMPO ENSG00000277766 PHB1P9 CPAMD8 ENSG00000243981 CCNC ENSG00000225745 GLRB CYP2D8P PTPRQ DERA ENSG00000253821
ENSG00000228312 RGMA ENSG00000199878 MSC-AS1 PON1 FASTKD3 AC123786.1 TFRC GNAS-AS1 RN7SL420P ENSG00000258608 MT-ND4L CD33 PSME2P6 PLG MORN1 ENSG00000251209 DPH5 TOGARAM2 ENSG00000231510 ENSG00000250316 LOC105372068 ENSG00000203397 CFHR5 NENFP1
SUPT5H AC099542.1 AL157392.5 SCLY ENSG00000258500 CALN1 PNMA2 NIFKP1 FAM76B AP003031.1 SCRIB DAZAP1 ENSG00000224555 ENSG00000243518 AC027271.1 STATH FBN1-DT ZNF761 AC020656.2 C19orf53 AL590867.1 CCNE2 AC015660.3 SATB2-AS1 OVGP1
RPS13P7 KLC1 STAMBPL1 EEF1GP4 ENSG00000224003 RNU5E-1 PPM1F LOC124904478 ENSG00000237897 CNOT3 LOC105378209 IGF2BP1 ENSG00000234567 MTHFSD WNK4 RNU6-268P ENSG00000225947 RNU6-1018P AC005381.1 ZNF213 COL6A4P1 FOLH1 LILRA2 ENSG00000248928 MIR1972-2
RN7SL275P STRADB ENSG00000241473 NFASC KRIT1 TEAD3 ENSG00000260405 NAA40 ENSG00000215800 LINC00523 SCGB1D1 SLC66A3 ENSG00000224458 CLYBL ZNF687 RPL26P34 FAM133B CREB1 TMEM62 SLC10A3 FNDC3B SLC1A2-AS1 CIC SFR1 ATP2A2
ZC2HC1A ENSG00000238108 PACS1 ENSG00000262560 SNX16 CDT1 ENSG00000280363 ENSG00000267526 RPS15AP23 ELOCP23 LOC105375297 SMOC2 ENSG00000260000 ENSG00000251215 DNAJC5G LOC283299 ZNF343 SRCAP GAPT CUBNP3 RMDN3 ENSG00000256371 ATG9A ENSG00000235253 IPO5
CCDC93 UBASH3A DNAJB6P4 AC011824.1 TMEM176A CARD11 PDZPH1P CHTF18 RN7SKP104 ENSG00000231933 ORC5 TIMP2 IRGQ ENSG00000241975 CERKL ENSG00000266003 LDB2 RNA5SP436 ERFE ARMCX6 RNU6-78P RNA5SP294 ROR2 ENSG00000257195 ENSG00000237555
LINC01451 HOMER2 RN7SL38P VPS26C MTCH2 LOC124900223 LINC02458 DQX1 NEAT1 CBFA2T3 IGHV3-62 HERC1 PPP4R3C AL132857.1 GEMIN5 MTND2P13 ZFP90 TBX4 HDAC9 SCGB2A1 DUOX1 RFTN1 MIR6726 INPP4B ENSG00000214999
HAUS6P1 TBC1D23 DDX11L17 SLC39A5 TLCD2 CASP10 ADGRD1 ENSG00000244493 NCEH1 MTND4LP26 ENSG00000149557 IL7 FBXL18 ENSG00000244753 ENSG00000251366 ENSG00000219529 RPS16P2 CEP41 LINC01229 LOC105378066 SPINK7 ENSG00000249986 ENSG00000237645 MRFAP1L1 DPP6
AL390778.1 ENSG00000254953 LINC02661 KTN1 YPEL3 YIPF2 PKN1 CALD1 MYO15A UBA5 ENSG00000233010 EI24P6 ENSG00000258578 NLRP1 TUBB8B ENSG00000250461 ENSG00000282968 UVSSA H2BC10 ENSG00000272139 CABP5 NEK3 GPR171 ENSG00000217824 OR4U1P
ENSG00000182621 GALNT8 FAM89A MORC1-AS1 AC078889.1 AC017048.2 LINC01888 CDK11A GRM7-AS3 AC009522.1 ENSG00000248999 ANKRD28 ENSG00000280338 PPP1R3B-AS1 OR11G2 CHAD ENSG00000253049 EYA1 ARRDC3 CCL11 FBXO8 OCM2 LST1 YWHAB DPYSL2
AC100791.1 ENSG00000270242 MIR323B MT-TS1 HAUS4 PFKM ENSG00000238085 LINC02366 IGHD4-11 ENSG00000267733 ITGA7 TRPM1 ENSG00000260173 MIR3120 CYP19A1 CDONP1 MIR4304 LANCL2 AL445493.3 RNU7-81P ENSG00000240652 DCN KLC2 SEPTIN10 IGHD7-27
SLC7A11-AS1 ENSG00000253288 GDPD5 RNU7-10P AC087311.2 ENSG00000224237 ENSG00000180150 AC007556.1 ENSG00000248587 SLC7A7 ENSG00000238073 ENSG00000272436 C7orf78 AC122694.1 LINC02406 SEPTIN9-DT ENSG00000263917 PDE5A SYNE2 SLN ANAPC4 RNA5SP120 ATXN7L3-AS1 DYNLT5 AC117500.3
ENSG00000227304 ALDH9A1 AL365361.1 AGPS-DT ERICH3 ZNF397 ENSG00000253841 MT1P3 TMEM205 ENSG00000257199 ENSG00000277994 CATSPERD RBBP8NL AACS CIR1P2 THUMPD2 MIR3180-5 FAM133FP CLEC14A COPS7B CCAR2 ALOX12B LINC01322 LOH12CR2 DSTNP3
EPHX2 LOC102723536 GZF1 AP001775.2 CCNY LINC00922 ENSG00000282097 ENSG00000225664 RC3H2 RN7SKP85 PCCA TYW3 CBY1P1 ENSG00000279018 SPAG1 ALG9 LOC105376654 AC136628.1 LINC02522 CYP39A1 MRPS14 TSNAX NCSTN ENSG00000271418 LINC03021
AC211433.2 ANKRD42 RPL15 CFAP300 LOC124906280 ENSG00000255014 ENSG00000177261 PER1 RN7SKP128 ENSG00000270371 UGT3A1 RPS10P5 CNTNAP3B RNF32-DT AL023584.1 AP000873.3 ZFHX3-AS1 CNGA3 KIR3DL2 MARF1 SNCAIP-AS3 CLEC4C AC092666.1 LOC729654 VN1R87P
ENSG00000232875 ENSG00000258968 SLC67A1 DCAF16 ABTB1 AP000240.1 STK25 LOC124904242 ENSG00000212380 ATXN7 RNA5SP530 RPS6P23 KATNAL1 PYHIN1 LOC112268431 ENSG00000229831 TRBV17 AKR1C7P LOC643381 ENSG00000251548 ENSG00000266946 AC010451.3 SPRR2F LOC124904553 LINC01233
MTCO2P32 AL592078.1 TMEM51 LINC00845 ENSG00000258044 CR2 AZI2 SPECC1 MAN1A2 CACHD1 TH OCSTAMP SCMH1 TNIP1 ENSG00000241640 UQCR11 ZC3H4 ENSG00000214976 C21orf91 ENSG00000250517 ENSG00000224394 ENSG00000259251 AL162400.1 ACACB LINC01744
RNU6-928P RN7SL283P AL133255.1 SYNPR-AS1 DCLK3 CD1C SEPTIN4 POPDC1-AS1 ENSG00000226057 ENSG00000256237 LRRC27 BEND3 ENSG00000244061 ST20 NDUFAB1P1 CRYBB2P1 MYBBP1A ANKZF1 GPX5 RIF1 SYTL4 ENSG00000277957 ENSG00000226158 SMTN LRRC9
ENSG00000213981 ENSG00000184012 ENSG00000248162 AC090358.1 RNU6-885P ACSL1 ADAMTSL1 ENSG00000236762 ENSG00000269119 ENSG00000250529 ITGB5 ENSG00000279951 AL359649.1 ENSG00000271332 ZNF816 ENSG00000237514 ENSG00000258557 IL6 TPT1 ENSG00000280734 PIGG ENSG00000235554 ANKRA2 LINC00668 AC005332.2
RNF111 WDR49 SNORD115-6 ENSG00000225727 AL391097.2 MTHFD1 NPBWR1 MGAT3 MYADML2 PCDHB12 ENSG00000254182 ENSG00000247872 ENSG00000279874 GPD2 NEURL4 ENSG00000225992 TERB1 MIR6801 REEP6 NR2F1-AS1 ENSG00000253428 ZNF662 PAXBP1 GRK4 GAREM1
ENSG00000231707 MAPK6 ENSG00000235211 RRP7BP ALG13 IGHVII-60-1 COL4A4 TRIM67 GXYLT1P6 ENSG00000251593 ENSG00000244331 ENSG00000216813 SSBL5P FRAS1 LOC100288172 ENSG00000256640 NR5A2 SDSL ENSG00000269032 SPACA5 ENSG00000264575 ENSG00000255138 SEC31B DRC3 RNU6-943P
COX6B1P7 ENSG00000232090 ENSG00000279632 CDC42BPB LOC124901075 MRGPRX4 DEFA9P EIF4A1P6 AC091932.1 LOC101928499 ARIH2 ENSG00000259557 CLUL1 BRWD1 AC138360.1 RNU6-808P XRRA1 SLC8A3 KRT18P17 MS4A3 ENSG00000231743 ENSG00000278218 CNIH3-AS2 DPP10 MIR4794
RPL23AP77 SLAIN1 AC092142.2 NR2F2-AS1 FMNL3 GPATCH2L AC063948.1 SAA2-SAA4 AC026464.2 SEPTIN7 VIRMA AC093821.1 LOC101927798 THOP1 RNU6-807P ARHGAP28 ATAD2B CCAR1 LINC00513 ENSG00000255315 SLC30A9 SRI-AS1 APOL4 DHX57 LDHBP3
RNA5SP213 AC127024.2 AL357793.1 ENSG00000234352 ITGA2 CTSG STAMBP NEXN AK4P5 AC008686.1 EEF1A1 ENSG00000279737 SLC35A3 ENSG00000274892 RAB3IP PLAA SELENOT FMO1 GRIP2 GALR2 AIF1 OR8G2P ENSG00000189002 TUBB2BP1 CCL13
FTH1P2 ENSG00000249830 AC079315.1 RN7SL339P LTB RMDN1 RNF138 PRKAA1 AL390816.2 ZYX MTFR2 AC109992.2 MARK2P18 STPG4 PALLD DNMT3A FAM13B OR7E36P INTS6P1 PLEKHF1 IGHA1 TIGIT SLC24A4 PREX1 RN7SL16P
TMEM145 AL365181.4 CDCA7L DDX49 AC084398.2 WFDC21P AC008875.1 MIR4686 CSF1R LINC01931 HSPD1P7 ENSG00000224620 LINC01870 MPG ENSG00000249881 LOC102724849 DEF6 CPT2 AATF AC093725.2 ASXL1 CYB5B ENSG00000118976 PID1 TENM4
SLC52A1 LOC100533631 ENSG00000251467 RPL34P1 LOC124902803 SLEAR ENSG00000261263 LOC100422528 ARL8A SF3B2 ENSG00000227313 GNG4 AKR7A2 MTCO2P34 MYO7B ENSG00000265061 TM7SF3 BAG1 NT5DC3 ENSG00000249838 MIR668 RNA5SP423 LOC100131080 MIR4513 MIR2113HG
UQCRC1 CC2D2A RNA5SP225 NUDT4 MIR623 HTR3E-AS1 SLC25A51P4 MTND3P10 ENSG00000266953 VGLL4 ENSG00000254045 MIR5700 AC007823.1 AC020656.1 ITK ENSG00000240489 SPINK2 LINC01686 TUBG2 ENSG00000255088 ITM2C RNA5SP377 ENSG00000277941 MAPK8IP1 LINC01818
ZYXP1 GIMAP6 RIMBP2 NOP9 COX6C ENSG00000263369 PAPLN AC099541.1 IPO4 AC012414.5 ENSG00000258033 TAF13P2 ENSG00000232167 RNU6-1222P ALLC PAX9 PPARA SPICP5 AL050403.2 SNORA31 ENSG00000214111 ANKRD13B DBN1 ENSG00000230525 OSER1
ENSG00000258666 SHF AC025171.4 SMBD1P ENSG00000251584 TIPRL ENSG00000225117 MCM3 ENSG00000228044 ATP13A1 SNAP25 PPP1R11 SCAF8 APEH BEAN1-AS1 AC087260.1 PBX1 BMAL2-AS1 ENSG00000182814 BEND6 HMGCR FTH1P6 RIPOR3 AL360295.1 ENSG00000234629
ENSG00000261782 FECH YKT6 IGHJ1P RICTOR ENSG00000260976 EIF4G2 ENSG00000253897 S1PR1 RNA5SP114 FBXL19 EDRF1 LOC124900356 FRG1HP RPL26P19 AC007688.3 HOXB6 ENSG00000229435 RASSF5 PSMC1P10 IHO1 INSL6 FBXO44 ELAPOR1 LYRM4
AL360013.2 ADAMTS1 ENSG00000277217 G3BP1 SPATA22 AL161421.1 SEMA4B LCDR UIMC1 LOC100419684 SUB1 ENSG00000249081 BFAR AL512791.1 LINC01427 ENSG00000188460 ENSG00000231542 GMDS ENSG00000283422 AC012645.4 OMA1 BEGAIN PLCD3 TUBA1C PGAM4
DECR1 IMMT ENSG00000248780 AC015923.1 PGAM1P5 PDE7B-AS1 ENSG00000264655 LERFS BOLL ENSG00000277490 STK17A KLHDC4 C17orf67 ENSG00000219758 LOC105370887 CACNA1B ARHGAP27P1-BPTFP1-KPNA2P3 CEP83 DEFB133 ENSG00000280276 AC008825.1 FGFR3 TREX2 DIO3OS SANBR
ENSG00000217862 LOC124907748 IGHJ1 FGF12 TPTE CAPN2 LOC101927687 DCAF4 ATG12 ARHGAP18 THAP12 TM9SF4 PPP1R3A MIS18BP1 DVL3 AL513185.1 PYROXD2 ENSG00000258623 ENSG00000255575 EIF2B5 IPO11 SLC30A5 PIM2 SPRED2 AAMDC
RNU6-950P DHTKD1 CDH18 RASGRF2 ENSG00000228404 RPEP1 WDR27 ENSG00000205100 SELENOF AC027607.1 ENSG00000264589 OR10G7 TTC41P CRB3P1 MIR3126 OR7E108P SOX9-AS1 MIR136 RNA5SP248 ASPH LOC100419716 AF099810.1 ENSG00000235656 IFT122 GAD2
ENSG00000243287 SEC24A LOC124900531 ENSG00000217078 LAMB1 TTC8 BUB1 CEACAM1 ABCA4 ENSG00000254722 ENSG00000278513 AC012322.1 EIF3FP3 TONSL ZC3H11A DYM RNF182 INPP5A CLPTM1L APOH SMCHD1 CRYGD TRAJ59 PEX2 SNORD19
ZNF112 SLC4A8-AS1 ENSG00000267554 PDILT ENSG00000259565 ENSG00000241353 RNU7-196P PES1 HS3ST2 IGHVIII-2-1 GRM8 ZNF583 RNF220 VDR RBM47-AS1 ENSG00000264570 ENSG00000201010 ENSG00000260493 NFKBID TJP1 CFHR4 AC084082.1 ENSG00000248521 ENSG00000277640 FFAR1
BAZ2B ZNF100 RFKP3 AC123912.1 AL133353.1 WFDC6 AC007849.1 DPP4 PPP1CB C3orf85 RPS3 C2orf69P4 LINC00993 CELA3B RPP14 HLA-DPA1 ZBED5 AC007687.1 ENSG00000244479 LINC01492 AL139142.1 LOC100132172 AHRR LOC100420583 LINC01490
TIAL1 TCP1P3 DNAJC13 AP4B1 AC026336.2 POLR1B SARDH KCNH7 HIST1H3C RAP1B PKNOX1 GPR75-ASB3 ZNF691-DT AC135803.1 SERPINA3 NSMCE1 H3C9P ENSG00000241907 ENSG00000223118 SPTBN5 ENSG00000256262 ENSG00000254727 TPBG ENSG00000224916 MIR9-1HG
OR6B3 VDAC2 TMEM225B BTF3 ST7-OT4 AL391119.1 ENSG00000232203 MBP BASP1 ACSM4 GPR137B BAZ2A ENSG00000260971 ENSG00000253541 SIDT2 PTPRT SPRR2D RANBP9 BMX EPS8 H2BC15 GAPVD1 ENSG00000256917 NR3C1 ENSG00000233703
EIF2AK3 RNU1-133P WWP2 TIMM17B PABPC1 MIR5704 LOC124900637 LOC100420385 HNRNPA1L2 TPRA1 WFDC5 PINX1 ENSG00000224295 MIR7106 BLTP1 EFL1P2 ENSG00000271600 LOC124906381 AC133480.1 CSTF3 ENSG00000249079 HTR5BP NEK9 VAPB THAP12P10
GABPB2 GRN SYNCRIPP1 CYP20A1 NME4 MUC6 HDAC2 UBE2S ENSG00000201458 ENSG00000233806 ENSG00000235347 AC023632.5 SPATS2 LINC00879 SNORA71D KRT8P18 RNA5SP421 LOC102723971 SNORD121B ADGRE5 ENSG00000279165 ST8SIA6 CROCC2 TDRKH ENSG00000220505
CIMAP3 ENSG00000235810 MAFF TENM2 TRMT2B RPL34P26 AC079015.1 MTND1P34 CHCHD2P5 UBAC2 VDAC3 ENSG00000283179 ENSG00000250357 ENSG00000267228 ENSG00000182347 TNFRSF11A DOCK11P1 KIFC3 SEC14L4 NDUFS6P1 RPS8P6 SEC31A PAQR5-DT BBOF1 MTAP
SLU7 PMCHL2 MEIS2 ZBED8L SERPINE2 ENSG00000270754 ENSG00000177738 ISG20 AC092295.1 MED10 UBR4 HMGA2-AS1 AC027419.2 LIMK2 GNG7 ENSG00000225638 MIR6500 ENSG00000250494 TOPBP1 AC008121.2 NBEAP4 KRT18P14 ENSG00000251342 ENSG00000250651 ENSG00000251549
PKD1L2 AP3S1 ENSG00000261094 ENSG00000252870 ENSG00000260571 MIR124-2 PLEKHB1 FN1 RNF2 ENSG00000237833 ENSG00000236318 DDX11 ENSG00000235371 ENSG00000267404 ENSG00000266288 RFX2 ARHGAP6 AL133304.3 CDC25B TRBD1 ENSG00000283229 PDE1A ENSG00000271666 ENSG00000226005 FRMD5
CD70 ENSG00000268942 ITGA6 RPL31P51 CERS5 ZBTB40 ARHGAP19 FOCAD FOXD1 ENSG00000232608 ENSG00000240121 PTGR3 PGR FHIT AL136982.3 CATSPER2 TTBK1 MPHOSPH8 LINC01998 ENSG00000232970 SELENOH FARP2 TRBV22-1 GALNT2 CHRNA3
ATP13A5 RALBP1P1 TPM4 RNU1-72P ENSG00000275419 PGPEP1 LHFPL4 TVP23A CYTH1 ENSG00000236539 IVNS1ABP OR4N5 HOOK3 LIF-AS1 AC004944.1 KRAS MAN1B1-DT ENSG00000253553 KHDRBS2-OT1 SPG21 RPS19P6 ENSG00000272827 RNU6-1188P SPCS3 USP36
PROM2 FGG IGHV1OR15-9 RNU6-535P MIR875 TMPRSS11BNL LINC02728 TAS2R1 RNU6-899P ENSG00000175730 ENSG00000265118 CGB2 TCIRG1 HORMAD1 MTA3 ENSG00000249270 IGF2-AS SYNE1 HLMR1 LOC124901507 TLK1 ENSG00000235237 SP110 AJ009632.2 NAV2
LIPH ENSG00000229256 ENSG00000180867 AHSA1 SEMA3E DLGAP5 SERINC4 AL109741.3 LINC02055 AC109349.1 VPS13C PPP6R3 ENSG00000256927 SNORD114-27 GLCE ENSG00000276412 PFDN4P1 ENSG00000278928 RPL19P3 RNU2-27P ANKDD1A ENSG00000279220 AC019185.2 ENSG00000254706 TBC1D14
RLIG1 RBFOX3 KIZ-AS1 ENSG00000277881 COA7 SRFBP1 ENSG00000256615 ENSG00000229892 ENSG00000255704 AC034195.1 KDM8 CACNG8 ENSG00000270588 DRC9 RNA5SP33 ENSG00000279420 SUCLG1 LIMS2 ENSG00000279681 FHOD1 CBLL1-AS1 VPS51P5 SLC6A2 RPL7AP25 AC132803.1
RALGPS1 OR4N2 COPS9 ENSG00000257720 ENSG00000172974 MT-ND3 MIR3153 TRBV26 ENSG00000248926 PAM MIR454 CAPZA1 RPS26P21 DENND3 LINC00837 C19orf47 LINC02955 ENSG00000214330 SYNPR ENSG00000253755 RNF130 ENSG00000232687 ENSG00000229052 SNORD115-48 MIR6881
RPL10P2 TRDMT1 NACAP5 ENSG00000258679 LTO1P1 HMGB1P13 OTP ENSG00000180610 MICU3 ECE1 ENSG00000279300 ASTE1 ENSG00000241627 AC244517.1 GRTP1-AS1 DDX41 C11orf98 AC107976.1 AC079906.1 VEZT OR4C7P KCNQ3 AC018878.1 SLC25A40 ENSG00000224334
ENSG00000279474 NDUFB4P12 GLT8D2 IL22RA1 ENSG00000228437 KRT18P24 PRDX3 ENSG00000258445 CTDSP2 LCEP1 RNU6-533P AL391988.1 EXOG ENSG00000225407 LOC124903595 ATG4A F13A1 QTRT2 ENSG00000227776 ENSG00000279326 RPL21P129 ARMH2 POLR3K ENSG00000270234 IL10
LOC101928532 ADGRB3 SMU1 C1R AKAP14 TMCC1 AC104534.1 RNA5SP300 HBS1L MCF2L COG2 AMPD2 ENSG00000230681 ADAMTSL4-AS2 PRSS35 MED28P5 AC097505.1 WBP11P1 DDX53 TNFRSF10B HSD17B7 NDST3 LOC105372710 RN7SL751P UBE2FP3
PARLP2 COL17A1 ENSG00000268711 C1orf159 FCRL5 ENSG00000251374 PARD3B RPS17P2 ARRB1 TCF20 MRPS16P3 GYG1P1 TAGLN LRRC19 LPAR4 ENSG00000226952 ANKRD13C ENSG00000232265 PPME1 ENSG00000278908 NCAM1 ARMC6 MYO3B-AS1 ENSG00000224637 ECT2L
MEF2C AL353633.1 LINC01728 ENSG00000216687 RPS6KA1 TMEM63B EAF2 ENSG00000258570 ENSG00000237784 Vault-3 ENSG00000234297 TRPM3 MCMBP LHX8 ENSG00000255432 IGLV3-25 LINC01216 ENSG00000248114 RPL34P28 ENSG00000248365 MTND2P7 ENSG00000256420 MITD1 FBXO33 ENSG00000166984
CELF2-AS1 ENSG00000239792 TINAG RHOT2 PTTG3P MAPK14 DPYS ENSG00000227397 TRPC6P3 TTC16 PM20D2 PPP1R12A AC105345.1 ENSG00000273269 AC090115.1 TSLIG3B RPS29P23 GOLGA2 AC022858.1 NEFM LONP1 C8orf76 GLI2 ENSG00000270433 ENSG00000227118
SCAI RGS10 FOXN3 CD2AP ENSG00000253379 RNU6-469P SF3B3 GRSF1 LINC03016 MTATP6P8 EXOC3L1 ENSG00000226432 ENSG00000280446 ENSG00000238165 ENSG00000224653 OR4K2 MTND5P31 RNU6-1031P HSPA14 H2AC14 LOC102723701 TBX22 SNORD114-22 PLEKHA6 LOC102724087
COX17 ENSG00000224540 LOC101928196 PARP10 ESAM-AS1 MAP3K14 NUDT10 ENSG00000270257 ATXN8OS ENSG00000249495 ZC3H7A AL513285.1 RNA5SP160 GSTM3 KRABD3

Factor: LMNA (lamin A/C)
